single-stranded DNA helicase activity
Homo sapiens, Harmonizome dataset GO Molecular Function Annotations 2023

Catalysis of the reaction: ATP + H2O = ADP + phosphate, in the presence of single-stranded DNA; drives the unwinding of a DNA helix. (Gene Ontology, GO_0017116)

Link: http://amigo.geneontology.org/amigo/term/GO:0017116
Set type: molecular function
Association: gene-molecular function associations from curated gene annotations
Measurement: association by literature curation

Genes (23):
CHTF18, CHTF8, DHX9, DNA2, DSCC1, HELB, HELQ, MCM2, MCM3, MCM4, MCM5, MCM6, MCM7, MCM8, MCM9, PIF1, POLQ, RAD51, RFC2, RFC3, RFC4, RFC5, WRNIP1
